Organism: Rattus norvegicus
Source: miEAA, GO Annotations indirect mature

microRNAs (1):
- rno-miR-29b-3p

microRNA set: neuromuscular junction development (GO:0007528)
